GO term: positive regulation of stress fiber assembly
Species: Xenopus tropicalis
Database: Gene Ontology annotations
Description: Any process that activates or increases the frequency, rate or extent of the assembly of a stress fiber, a bundle of microfilaments and other proteins found in fibroblasts.
Identifier: GO:0051496
Synonyms: up-regulation of stress fiber formation
Parent terms: is a positive regulation of actin filament bundle assembly; is a regulation of stress fiber assembly
Regulates: positively regulates stress fiber assembly
Aspect: biological process
Evidence codes: IBA biological aspect of ancestor; IEA electronic annotation

Genes annotated directly (2):
- arhgef10l (Rho guanine nucleotide exchange factor 10 like): acts upstream of or within, IEA | involved in, IBA
- arhgef10 (Rho guanine nucleotide exchange factor 10): acts upstream of or within, IEA | involved in, IBA

Genes annotated directly: involved in, IBA (7):
- ppm1e (protein phosphatase, Mg2+/Mn2+ dependent 1E)
- ppm1f (protein phosphatase, Mg2+/Mn2+ dependent 1F)
- limk1 (LIM domain kinase 1)
- fhod1 (formin homology 2 domain containing 1)
- fhod3 (formin-like 3)
- LOC101730247 (dual specificity testis-specific protein kinase 1)
- limch1 (LIM and calponin homology domains 1)
